Large_Intestine-goblet cell
Homo sapiens, Harmonizome dataset Tabula Sapiens Gene-Cell Associations

goblet cell from large intestine associated with CL_0000160 (Tabula Sapiens)

Set type: cell type
Association: gene-cell type associations by differential expression of gene across cell types
Measurement: gene expression by RNA-seq

Genes (100):
TFF3, BEST2, FCGBP, ZG16, DISP2, REP15, TPSG1, RETNLB, ENTPD8, MUC2, ATOH1, B4GALNT2, TBX10, HEPACAM2, ST6GALNAC1, KLK15, CAPN9, L1TD1, SYTL2, ANO7, SMIM33, LYPD8, GALNT8, WNK4, CLCA1,
HSD11B2, GALNT12, HES6, GPA33, AGR2, SLC12A2, PADI2, TFF1, SATB2, DLL1, LGALS4, ERN2, FSIP2, BCAS1, CEMP1, GALNT5, VIL1, FOXA3, BTNL8, MTMR11, NEU4, SPIRE2, NEURL1, ITLN1, FOXD2,
SACK1E, GIPR, BAIAP2L2, GNE, DQX1, PIGZ, AOC1, R3HDML, RPL36A-HNRNPH2, RAP1GAP, ITM2C, RAB26, SMPD3, BCL2L15, MBOAT2, BCL2L14, CDHR1, GMDS, MUC12, GPR153, MUC13, SLC6A7, KLK1, AIFM3, KIF19,
CEACAM5, TMEM61, CCNJL, TRPM4, PLS1, TPM1, STYK1, PRPS2, ENO3, C1QL4, SLC12A8, SLC26A2, MUC1, EHHADH, MUC4, CACNA2D2, GNG4, GPR35, NREP, SLC26A6, ZG16B, MYOM1, CYP3A5, MMP15, FFAR4
